microRNA set: glomerulus development (GO:0032835)
Species: Mus musculus
Database: miEAA, GO Annotations indirect mature

microRNAs (61):
mmu-miR-1187, mmu-miR-124-3p, mmu-miR-1264-3p, mmu-miR-149-5p, mmu-miR-15a-5p, mmu-miR-16-5p, mmu-miR-181a-5p, mmu-miR-1903, mmu-miR-1904, mmu-miR-190a-5p, mmu-miR-1933-3p, mmu-miR-195a-5p, mmu-miR-204-5p, mmu-miR-210-3p, mmu-miR-223-3p, mmu-miR-26a-5p, mmu-miR-297a-5p, mmu-miR-297b-3p, mmu-miR-3074-2-3p, mmu-miR-3098-3p, mmu-miR-3105-3p, mmu-miR-324-3p, mmu-miR-329-3p, mmu-miR-340-5p, mmu-miR-344d-3p,
mmu-miR-344e-3p, mmu-miR-34a-5p, mmu-miR-362-3p, mmu-miR-369-3p, mmu-miR-374b-5p, mmu-miR-376c-3p, mmu-miR-410-3p, mmu-miR-429-3p, mmu-miR-431-5p, mmu-miR-449a-5p, mmu-miR-466a-3p, mmu-miR-466a-5p, mmu-miR-466b-3p, mmu-miR-466c-3p, mmu-miR-466d-3p, mmu-miR-466d-5p, mmu-miR-466e-3p, mmu-miR-466e-5p, mmu-miR-466f-3p, mmu-miR-466i-5p, mmu-miR-466k, mmu-miR-466l-3p, mmu-miR-466l-5p, mmu-miR-466p-3p, mmu-miR-466p-5p,
mmu-miR-466q, mmu-miR-467f, mmu-miR-467g, mmu-miR-497a-5p, mmu-miR-503-5p, mmu-miR-669c-3p, mmu-miR-669e-5p, mmu-miR-677-5p, mmu-miR-706, mmu-miR-7b-5p, mmu-miR-9-5p
